GO term: proteasome complex
Species: Xenopus tropicalis
Database: Gene Ontology annotations
Description: A large multisubunit complex which catalyzes protein degradation, found in eukaryotes, archaea and some bacteria. In eukaryotes, this complex consists of the barrel shaped proteasome core complex and one or two associated proteins or complexes that act in regulating entry into or exit from the core.
Identifier: GO:0000502
Synonyms: proteasome
Parent terms: is a intracellular protein-containing complex; is a endopeptidase complex
Child terms with annotated genes: proteasome core complex (18); proteasome accessory complex (21); spermatoproteasome complex (1)
Aspect: cellular component
Evidence codes: IBA biological aspect of ancestor; IEA electronic annotation; ISS sequence or structural similarity

Genes annotated directly (4):
- adrm1 (ADRM1 26S proteasome ubiquitin receptor): part of, ISS
- sem1 (SEM1 26S proteasome subunit): part of, IEA; IBA
- psmc5 (proteasome 26S subunit, ATPase 5): part of, ISS
- elp2 (elongator acetyltransferase complex subunit 2): part of, ISS

Genes annotated directly: part of, IEA (7):
psmb6 psmb9 psmd1 psmd13 psmd2 psmd3 psmd4

Further genes annotated to more specific terms (31):
- psma1 (proteasome subunit alpha 1)
- psma2 (proteasome subunit alpha 2)
- psma3 (proteasome subunit alpha 3)
- psma4 (proteasome subunit alpha 4)
- psma5 (proteasome subunit alpha 5)
- psma6 (proteasome subunit alpha 6)
- psma7 (proteasome subunit alpha 7)
- psmb1 (proteasome subunit beta 1)
- psmb11 (proteasome (prosome, macropain) subunit, beta type, 11)
- psmb2 (proteasome subunit beta 2)
- psmb3 (proteasome subunit beta 3)
- psmb4 (proteasome subunit beta 4)
- psmb5 (proteasome subunit beta 5)
- psmb7 (proteasome (prosome, macropain) subunit, beta type, 7)
- psmb7.2 (proteasome subunit beta 7)
- psmb8 (proteasome 20S subunit beta 8)
- psmc1 (proteasome 26S subunit, ATPase 1)
- psmc2 (proteasome 26S subunit, ATPase 2)
- psmc3 (proteasome 26S subunit, ATPase 3)
- psmc4 (proteasome 26S subunit, ATPase 4)
- psmc6 (proteasome 26S subunit, ATPase 6)
- psmd11 (proteasome 26S subunit, non-ATPase 11)
- psmd12 (proteasome 26S subunit, non-ATPase 12)
- psmd14 (proteasome 26S subunit, non-ATPase 14)
- psmd6 (proteasome 26S subunit, non-ATPase 6)
- psmd7 (proteasome 26S subunit, non-ATPase 7)
- psmd8 (proteasome 26S subunit, non-ATPase 8)
- psme1 (proteasome activator subunit 1)
- psme2 (proteasome activator subunit 2)
- psme3 (proteasome activator subunit 3)
- psme4 (proteasome activator subunit 4)
